rRNA 3'-end processing (GO:0031125)
Mus musculus, miEAA, GO Annotations indirect mature

microRNAs (1):
mmu-miR-124-3p
